Disease: Spondyloepimetaphyseal Dysplasia, Isidor-Toutain Type
Species: Homo sapiens
Database: Rat Genome Database disease ontology annotations
Identifier: DOID:9006652
Synonyms: RPL13-related condition; SEMDIST
Parent terms: is a spondyloepimetaphyseal dysplasia
Evidence codes: IAGP association of genotype and phenotype

Genes annotated directly (1):
- RPL13 (ribosomal protein L13): IAGP from ClinVar; IAGP from OMIM; IAGP from ClinVar PMID:23956136; 1 more
